# G63381RX

Organism: Homo sapiens
Source: Enrichr library GlyGen Glycosylated Proteins 2022
Set type: proteins carrying a glycan
Resource: https://www.glygen.org/

Genes (44):
- FBN1 (fibrillin 1)
- PIGR (polymeric immunoglobulin receptor)
- DCN (decorin)
- LAMP2 (lysosome associated membrane protein 2)
- CLU (clusterin)
- CALU (calumenin)
- CTSD (cathepsin D)
- ARHGAP9 (Rho GTPase activating protein 9)
- FMOD (fibromodulin)
- C4B (complement C4B (Chido/Rodgers blood group))
- RCN1 (reticulocalbin 1)
- HP (haptoglobin)
- PLOD2 (procollagen-lysine,2-oxoglutarate 5-dioxygenase 2)
- CERS2 (ceramide synthase 2)
- CD24 (CD24 molecule)
- PLOD1 (procollagen-lysine,2-oxoglutarate 5-dioxygenase 1)
- LUM (lumican)
- PTGFRN (prostaglandin F2 receptor inhibitor)
- ANGPTL3 (angiopoietin like 3)
- THBS1 (thrombospondin 1)
- HEXA (hexosaminidase subunit alpha)
- LTF (lactotransferrin)
- BGN (biglycan)
- PLBD1 (phospholipase B domain containing 1)
- AZGP1 (alpha-2-glycoprotein 1, zinc-binding)
- CD164 (CD164 molecule)
- OLFML3 (olfactomedin like 3)
- APMAP (adipocyte plasma membrane associated protein)
- MUC1 (mucin 1, cell surface associated)
- GRK3 (G protein-coupled receptor kinase 3)
- COL12A1 (collagen type XII alpha 1 chain)
- ENTPD2 (ectonucleoside triphosphate diphosphohydrolase 2)
- MMP1 (matrix metallopeptidase 1)
- FN1 (fibronectin 1)
- DSG2 (desmoglein 2)
- TINAGL1 (tubulointerstitial nephritis antigen like 1)
- SERPINA1 (serpin family A member 1)
- PRELP (proline and arginine rich end leucine rich repeat protein)
- HPX (hemopexin)
- GLG1 (golgi glycoprotein 1)
- C4A (complement C4A (Chido/Rodgers blood group))
- B3GALT6 (beta-1,3-galactosyltransferase 6)
- NPNT (nephronectin)
- LAMP1 (lysosome associated membrane protein 1)
